Organism: Mus musculus
Source: Mouse Genome Informatics, Mammalian Phenotype annotations of single-gene genotypes

Genes whose perturbation gives this phenotype (5):
- Ryr1 (ryanodine receptor 1, skeletal muscle): Ryr1<tm1Slh>/Ryr1<tm1Slh> PMID:16284304
- Ptpn11 (protein tyrosine phosphatase, non-receptor type 11): Ptpn11<tm4.2Bgn>/Ptpn11<+> PMID:21339643
- Ccn2 (cellular communication network factor 2): Ccn2<tm1Kml>/Ccn2<tm1Kml> PMID:12736220
- Sox5 (SRY (sex determining region Y)-box 5): Sox5<tm1Vlf>/Sox5<tm1Vlf> PMID:11702786
- Fgfrl1 (fibroblast growth factor receptor-like 1): Fgfrl1<tm1.1Ptew>/Fgfrl1<tm1.1Ptew> PMID:19383940

Phenotype: pectus excavatum
a caved-in or sunken appearance of the anterior chest wall; the congenital deformity can either be present at birth or may not be visible until puberty
Identifier: MP:0012514
Synonyms: cobbler's chest; funnel chest; pectus excavatus; sunken chest
Parent terms: is a abnormal chest morphology
